Organism: Homo sapiens
Source: DIANA-TarBase v9

Targets supported by HITS-CLIP (10):
AEBP1 ETFA FNBP1L GNG5 H2AC20 HADHB LMOD2 NDRG4 RYR2 ZBED6

microRNA: hsa-miR-208a-5p
